Organism: Drosophila melanogaster
Source: FlyEnrichr library GO Biological Process 2018
Set type: genes annotated to a Gene Ontology biological process

Genes (21):
Rac2, EcR, srp, Orct2, ecd, tup, scaf, Mtl, Egfr, ena, ush, rhea, Rab30, POSH, peb, Rac1, yrt, raw, InR, Pi3K92E, sr

Gene set: germ-band shortening (GO:0007390)
